uncharacterized-6 iModulon
Bacillus subtilis 168, iModulonDB, dataset modulome

Category: Uncharacterized
Method: independent component analysis of an RNA expression compendium
Expression variance explained: 0.11%

Member genes:
- secE (BSU_01000): preprotein translocase subunit [Intracellular trafficking and secretion]
- ybxH (BSU_02080): sporulation protein [Function unknown]
- BSU_02585: hypothetical protein
- yczM (BSU_03788): unknown
- yczN (BSU_03789): unknown
- fbpA (BSU_04536): regulator of iron homeostasis [Function unknown]
- BSU_04745: hypothetical protein
- phrI (BSU_05020): phosphatase (RapI) regulator
- ydzM (BSU_05099): conserved phage protein of unknown function
- ydzQ (BSU_05409): unknown
- ydhU/2 (BSU_05899): unknown
- ydzT/1 (BSU_06033): unknown
- yhaL (BSU_09940): unknown [Function unknown]
- BSU_11515: conserved hypothetical protein
- phrA (BSU_12440): phosphatase ([[protein|25D89EF3C4D57B3E6F9AB0210029651F74356906]]) inhibitor
- yjzJ (BSU_12519): unknown
- spoIISC (BSU_12815): three component toxin / antitoxin / antitoxin SpoIISABC, antitoxin C
- ykzP (BSU_13509): unknown
- ykzE (BSU_13510): unknown [Function unknown]
- BSU_13545: hypothetical protein
- ykpC (BSU_14460): unknown
- ykzV (BSU_14569): unknown
- spoVM (BSU_15810): spore coat morphogenetic protein
- BSU_17099: hypothetical protein
- ynzI (BSU_17559): unknown
- BSU_17689: conserved protein of unknown function
- sspP (BSU_17980): probable small acid-soluble spore protein (minor) [Function unknown]
- ynzL (BSU_18019): unknown
- ynfCc (BSU_18109): conserved hypothetical protein (C-terminus)
- BSU_18596: conserved hypothetical protein
- yozT (BSU_18709): unknown
- yoyE (BSU_19639): unknown
- yoqE (BSU_20660): unknown
- yopU (BSU_20760): unknown
- youB (BSU_21329): conserved phage protein of unknown function; phage SPbeta
- yolD (BSU_21510): conserved hypothetical protein; phage SPbeta [Function unknown]
- ypeQ (BSU_21960): unknown [Function unknown]
- ypzF (BSU_22019): unknown
- BSU_22205: conserved protein of unknown function
- ypzH (BSU_22849): unknown [Function unknown]
- ypzI (BSU_22869): unknown
- fni (BSU_22870): isopentenyl diphosphate isomerase [Energy production and conversion]
- mciZ (BSU_23616): [[protein|41872E2EF00C79918DD077F2EF78F37E24FEB110]] inhibition peptide
- BSU_24205: hypothetical protein
- yqgO (BSU_24880): unknown
- BSU_25565: hypothetical protein
- BSU_25875: hypothetical protein
- yqbN/1 (BSU_26039): unknown
- yrkS (BSU_26400): unknown
- yrzM (BSU_26558): unknown
- yrzN (BSU_26559): unknown
- yrpDX (BSU_26826): expressed polypeptide of unknown function
- yrzQ (BSU_27468): unknown
- yrzT (BSU_27809): unknown
- BSU_28509: CDS C-terminal fragment
- ytzD (BSU_29430): unknown
- BSU_29845: hypothetical protein
- yuzL (BSU_32849): unknown
- sdpB (BSU_33760): unknown
- BSU_34399: hypothetical protein
- swrAA/2 (BSU_35239): swarming motility protein
- capE (BSU_35870): unknown [Function unknown]
- usd (BSU_36430): putative [[protein|90DCE4F286D2C151D8BDBF0E024E6BBEC94E2397]] leader peptide
- ywzE (BSU_36668): unknown
- sboX (BSU_37360): bacteriocin-like product
- phrF (BSU_37470): phosphatase (RapF) regulator
- yxzJ (BSU_39139): unknown
- yyzE (BSU_40120): unknown
- yydH (BSU_40160): membrane protease [Post-translational modification, protein turnover, and chaperones]
- phrG (BSU_40310): phosphatase (RapG) regulator
- yycC (BSU_40470): unknown [Transcription]
